endocytosis: decreased rate (methionine)
Saccharomyces cerevisiae S288C, Saccharomyces Genome Database phenotype annotations

Parent terms: is a endocytosis: decreased rate

Genes whose perturbation gives this phenotype (1):
- PMP3 (Pmp3p): null, classical genetics, rapid internalization of Mup1p in response to methionine is decreased PMID:25965669
